dysphagia
Mus musculus, Mouse Genome Informatics, Mammalian Phenotype annotations of single-gene genotypes

difficulty in swallowing food or liquid

Identifier: MP:0003158
Synonyms: impaired swallowing
Parent terms: is a abnormal digestive system physiology; is a abnormal food intake

Genes whose perturbation gives this phenotype (3):
- Cdkn1c (cyclin dependent kinase inhibitor 1C): Cdkn1c<tm1Kat>/Cdkn1c<tm1Kat> PMID:10731669; Cdkn1c<tm1Kat>/Cdkn1c<+> PMID:10731669
- Col19a1 (collagen, type XIX, alpha 1): Col19a1<tm1Rmz>/Col19a1<tm1Rmz> PMID:15302855
- Ldb3 (LIM domain binding 3): Ldb3<tm1Chen>/Ldb3<tm1Chen> PMID:11696561
